Organism: Homo sapiens
Source: Harmonizome dataset TargetScan Predicted Conserved microRNA Targets
Set type: microRNA
Association: target gene-microRNA associations predicted using conserved miRNA seed sequences
Measurement: association by computational motif search

Genes (296):
ETNK2 ATF3 CYSLTR2 PSRC1 KCTD16 RBM14 PSMD11 RFT1 NFYA MBD1 SNX15 NAPA APPBP2 ZC3H12A LRTOMT SNX17 SMG7 UBFD1 RAB1B EPHA6 POGZ NUDC ORC5 TMEM101 TXLNA
GPR137C TRIM29 PAQR7 NOTCH3 HPCAL4 NEDD8 MYO1E DCTD EIF4E LMBR1L TBX21 FAM193B ERMAP PHKG2 BATF2 CD248 ANKS3 PMM1 ERF SLC39A13 SNX21 ARL6IP4 PLEKHG6 CACNA1I IFFO1
CC2D1A CNNM4 SPEG KLHL18 RAB24 NUDT8 EDC3 LYPD3 TXLNG XIRP1 CIB1 GUCD1 PDE1B PCDH1 OPA3 TGM2 RRAD DAG1 UNK NCKAP5L SCNN1G CHRM1 RAB36 GRK2 PLD3
AGAP2 GON4L POR RIPOR2 ASIC4 YIPF6 KAT2A ELMO2 PPP1R14B XRRA1 EDARADD DELE1 TCEAL8 SMIM12 ITGA5 ELK1 FNDC5 OLIG2 USF2 TRAF1 TRIM66 VAX1 APC2 FBN1 PODXL
LENG8 ZNF286A CHRNA2 PPP1R11 DRP2 PDPK1 CAB39 ZNF286B TCTA SIM2 GTPBP2 IP6K1 PLEKHM1 SNX27 TMOD2 ITM2C SLC25A14 AGO1 SLC4A8 UQCC1 CHTF8 RAB4B PKIA FBXO41 F11R
POU2F3 SSH2 HOXA3 PARS2 ASPNAT PSD2 NPTXR LOXL3 ACVR1B SEMA5B SPIRE2 MED29 NR1D1 SLC26A9 ITPKC CD2BP2 TNFRSF12A NRF1 EPB41L1 ERLIN1 KCTD2 PKM PTGIR TRABD2B C1QTNF5
NCAPH2 TMEM8B IRF1 CCDC85C SOWAHA CDC42SE1 SDC3 CDIP1 ARHGEF5 TMEM231 SLC25A44 AR RANBP10 CPXM2 SPN WIPF3 VAPA ARID5B GALNT16 TIMP3 MICOS10 ZKSCAN1 APBA2 EXOC7 IRF2BP2
PLCB2 BLCAP BACH2 SCUBE3 IGLON5 AGPAT3 DPF2 XKR7 MATCAP1 RGS14 MFRP ELOVL1 CAMK2A ECM1 CFAP263 BACE1 MAG TEAD1 DUSP2 TJAP1 PRR3 LRRC8A DRD2 PAX4 PDE4D
TSHZ2 ADRA1D TLN2 C20orf202 SLC1A4 WASF2 MLEC ZBTB7C AHCYL2 SNX29 NKPD1 KMT2D TRAF4 CELF3 SPTLC2 CPLX2 SRRM3 VPS13D FBXL20 VAPB THRB SRXN1 PLEKHA6 CD320 SARM1
EFNA3 ADAMTS4 SYNGAP1 MAML1 ZBTB4 NGFR RBMS1 TSC1 IGF2BP2 BIK CCM2L GAS7 FLYWCH1 HOXC11 SPTB HIPK4 ARC LGI3 AMPD2 RELT PRKAB2 MPP2 EFNB1 ANKRD52 CORO7
JUNB GIGYF1 MOCS1 MMP24 TRAPPC14 ANKRD23 BSN BMF PDGFRB ADARB2 SH3BP2 BAZ2A NACC2 NHSL3 FZD4 ZNF592 SNN LOC100130705 SYT2 DNAAF9 TMEM121B TMEM184B SRRM4 SHE B3GNT7
DCX RIMS4 GATAD2B EEIG1 KLF13 QKI NPTX1 LMX1B AKT2 SLC43A2 CUX1 METTL8 SHISA7 SLC6A17 PITPNM3 SLC24A4 FMNL3 SH3PXD2A BNC2 ZNF710 TTYH3

Gene list: hsa-miR-4726-5p
Link: http://www.targetscan.org/cgi-bin/targetscan/vert_70/targetscan.cgi?mirg=hsa-miR-4726-5p
